Organism: Homo sapiens
Source: Harmonizome dataset DISEASES Text-mining Gene-Disease Association Evidence Scores
Set type: disease
Association: gene-disease associations from automated text-mining of biomedical literature
Measurement: association by text-mining

Genes (208):
TNFRSF1B IL1RN CRP TNF PTPN22 IL6 MRAP IL6R CCN6 DEK VTCN1 S100A12 CD79A TIMMDC1 IL1B NAA25 NDEL1 HLA-C FAM177A1 PTPN2 MEFV OR2B11 CD4 IL18 S100A9
HSPD1 HLA-A TRAF1 FOXP3 UNC13D NLRP3 PRF1 HLA-DQA1 MICALL2 HLA-DPB1 FTH1 FTL MIF S100A8 MMP3 BGLAP STAT4 IL1A IL2RA FCAMR CCR5 SAA1 HLA-DRB1 PILRA TNFRSF1A
RSBN1 CXCR3 CTLA4 PRORP LTA HMGB2 AFF3 IL15 ACAN ADCK2 IL17A PHB2 PTPN12 PTPRD PSMA3 KLRB1 IGF1 NLRP2 PSMA6 PI16 SELE NLRP11 FSTL1 LYZ JMJD1C
NLRP9 PTPN11 CD163 CCR6 COMP MARK3 ADAM22 CPLX3 HLA-DRB4 IL10 ALPG ALPP ALPL ALB IFNG STX11 ADGRE2 ZBTB25 GNGT1 RPS8 IL4 FYRD1 ZFAT IGLV6-57 HSPB7
IL2 STX17 CD69 MDC1 IFNA13 SH2D2A COG6 PRG4 PSTPIP1 MAGEB2 PRTN3 TGIF1 CD27 FCRL3 IGFBP3 TNFRSF11B TNFAIP3 FCGR1BP HLA-DQA2 SAA2 TLR4 CXCL10 GGH CD5 CFC1
HAPLN1 FST PRKCQ ICAM1 LPP HLA-B C3 CXCR6 KLHL27 SH2B3 MYOM2 WDR11 TIMP1 TNFRSF21 RAB27A CLEC4C CTSV ADAD1 NAGPA SRMS CD1C HMGB3 PTPN3 CD80 CCL22
POMC GSTM2 GPX7 NLE1 MVK TLR2 PTH HLA-E SIK1 CD226 CD8B ZMIZ1 PSMB5 CD247 CD276 CERT1 IRF1 CTPS1 PSMA2 ATXN2 HBA2 MICA PRRC2A MBD5 CCL5
MRPS7 CCL20 GOT1 ANXA11 DHFR MTX1 SAA4 FAM131C VIL1 CALCR NOD2 DR1 STAT5B TRAF5 GOT2 KSR1 C4B GZMB SPP1 CYGB MS4A1 SPAG7 CCL19 LIN9 IL31RA
ANGPT1 HP F2R SAG HPR HSPBP1 CR1 CCL2

Set: juvenile rheumatoid arthritis
A rheumatoid arthritis that involves an autoimmune disease onset in children under 16 which attacks the healthy cells and tissue of located_in joint. (Human Disease Ontology, DOID_676)
